Organism: Mus musculus
Source: miEAA, GO Annotations indirect mature

microRNAs (106):
mmu-miR-149-5p, mmu-miR-674-5p, mmu-miR-1971, mmu-miR-350-3p, mmu-miR-466i-3p, mmu-miR-691, mmu-miR-150-5p, mmu-miR-362-5p, mmu-miR-363-5p, mmu-miR-467g, mmu-miR-466e-3p, mmu-miR-5125, mmu-miR-466n-3p, mmu-miR-495-3p, mmu-miR-494-3p, mmu-miR-18b-5p, mmu-miR-466l-5p, mmu-miR-466m-5p, mmu-miR-297a-5p, mmu-miR-466j, mmu-miR-1839-5p, mmu-miR-466f, mmu-miR-466f-5p, mmu-miR-672-5p, mmu-miR-466p-3p,
mmu-miR-669f-3p, mmu-miR-362-3p, mmu-miR-124-3p, mmu-miR-155-5p, mmu-miR-466a-5p, mmu-miR-466k, mmu-miR-18a-5p, mmu-miR-223-3p, mmu-miR-511-3p, mmu-miR-466d-3p, mmu-miR-3102-5p, mmu-miR-5135, mmu-miR-467f, mmu-miR-24-3p, mmu-miR-466h-5p, mmu-miR-466c-3p, mmu-miR-132-3p, mmu-miR-1192, mmu-miR-466f-3p, mmu-miR-541-5p, mmu-miR-1912-3p, mmu-miR-1967, mmu-miR-3110-5p, mmu-miR-466m-3p, mmu-miR-129-1-3p,
mmu-miR-466d-5p, mmu-miR-693-5p, mmu-miR-1896, mmu-miR-122-5p, mmu-miR-466o-3p, mmu-miR-3074-5p, mmu-miR-1195, mmu-miR-3473d, mmu-let-7e-5p, mmu-miR-129-5p, mmu-miR-3470a, mmu-miR-329-3p, mmu-miR-1955-3p, mmu-miR-7b-5p, mmu-miR-1198-5p, mmu-miR-181a-5p, mmu-miR-29a-3p, mmu-miR-3064-5p, mmu-miR-1b-5p, mmu-miR-9-5p, mmu-miR-582-5p, mmu-miR-466p-5p, mmu-miR-664-3p, mmu-miR-135b-5p, mmu-miR-1981-5p,
mmu-miR-3970, mmu-miR-1193-5p, mmu-miR-1927, mmu-miR-5127, mmu-miR-669m-5p, mmu-miR-742-3p, mmu-miR-136-5p, mmu-miR-335-5p, mmu-miR-466q, mmu-miR-379-5p, mmu-miR-455-5p, mmu-miR-669m-3p, mmu-miR-129-2-3p, mmu-miR-466n-5p, mmu-miR-804, mmu-miR-466b-3p, mmu-miR-212-3p, mmu-miR-297b-3p, mmu-miR-3085-3p, mmu-miR-298-5p, mmu-miR-3473c, mmu-miR-3089-5p, mmu-miR-466i-5p, mmu-miR-709, mmu-miR-3964,
mmu-miR-135a-5p, mmu-miR-1187, mmu-miR-466a-3p, mmu-miR-15a-5p, mmu-miR-466e-5p, mmu-miR-3059-5p

microRNA set: iron ion binding (GO:0005506)
